Organism: Homo sapiens
Source: Gene Ontology annotations
Aspect: biological process
Evidence codes: IBA biological aspect of ancestor; IDA direct assay; IEA electronic annotation; IGI genetic interaction; IMP mutant phenotype; ISS sequence or structural similarity; TAS traceable author statement

Genes annotated directly (21):
- SPTBN5 (spectrin beta, non-erythrocytic 5): acts upstream of or within, IMP PMID:23704327
- VPS52 (VPS52 subunit of GARP complex): acts upstream of or within, IDA PMID:25799061 | involved in, IBA
- GRN (granulin precursor): involved in, IMP PMID:28541286; ISS; IEA
- VPS53 (VPS53 subunit of GARP complex): acts upstream of or within, IMP PMID:25799061 | involved in, IEA
- TMEM106B (transmembrane protein 106B): involved in, IBA
- ALS2 (alsin Rho guanine nucleotide exchange factor ALS2): acts upstream of or within, IDA PMID:12837691
- HSPA1A (heat shock protein family A (Hsp70) member 1A): involved in, ISS
- VPS54 (VPS54 subunit of GARP complex): acts upstream of or within, IMP PMID:25799061
- M6PR (mannose-6-phosphate receptor, cation dependent): involved in, ISS; IEA
- PSAP (prosaposin): involved in, IDA PMID:26370502; IMP PMID:28541286; IMP PMID:28835281
- ARSB (arylsulfatase B): involved in, TAS PMID:2303452
- ATP13A2 (ATPase cation transporting 13A2): involved in, IMP PMID:31996848
- LRP1 (LDL receptor related protein 1): involved in, ISS
- PCSK9 (proprotein convertase subtilisin/kexin type 9): involved in, IDA PMID:17452316
- NEDD4 (NEDD4 E3 ubiquitin protein ligase): involved in, IDA PMID:18544533
- HGSNAT (heparan-alpha-glucosaminide N-acetyltransferase): involved in, IDA PMID:20650889
- NPC1 (NPC intracellular cholesterol transporter 1): involved in, ISS
- USE1 (unconventional SNARE in the ER 1): involved in, ISS PMID:16354670
- STBD1 (starch binding domain 1): involved in, IGI with UniProtKB:P70699, UniProtKB:Q8C7E7 (has input glycogen; occurs in liver) PMID:27358407; IBA; IEA
- VPS51 (VPS51 subunit of GARP complex): acts upstream of or within, IMP PMID:25799061
- LYSET: involved in, IMP PMID:36074821; IMP PMID:36074822

Genes annotated directly: involved in, IEA (4):
AP3D1, IGF2R, VPS4A, VPS4B

Further genes annotated to more specific terms (105):
RILP HSPA8 RHOB PLEKHM1 CHMP2A TGFBRAP1 CCDC91 PINK1 LAMP1 SNAPIN CLN3 HOOK1 CHMP1B SLC30A3 CHMP6 DTX3L SORL1 OSBPL1A PIK3C3 RBSN NCOA4 GPRASP1 ALDH7A1 DCTN1 LAMP2
RAB12 AKTIP HOOK2 SORT1 VAMP7 HOOK3 ADRB2 VIPAS39 TPCN2 WASH3P ATG14 PIK3R4 CHMP7 C9orf72 ARL8B GRAMD1B CHMP4A TRAK1 SCARB2 SLC17A9 SCYL2 NPC2 HGS VPS35 VPS16
SNX32 GNPTG ANKFY1 VCP BIN1 EHD3 VPS41 NAGPA DENND3 AP1G1 ZFYVE16 UBXN6 RAB7A CHMP4BP1 VPS33A PRKN SNX16 CHMP3 MGRN1 HMGXB4 GAK FHIP1B BECN1 AP4M1 LYST
SLC30A2 CHMP1A RUFY4 VPS18 SNX27 KIF13A BECN2 CHMP4C CHMP2B AP3M1 MFSD1 RAB7B TRAK2 GCC2 SLC30A4 PLEKHF2 VPS39 MVB12A MTM1 SLC45A1 CHMP5 GGA3 VPS11 CLU EPG5
CHMP4B ARL8A LAPTM5 PLEKHF1 GNPTAB

GO term: lysosomal transport
The directed movement of substances into, out of or within a lysosome.
Identifier: GO:0007041
Parent terms: is a vacuolar transport
Child terms with annotated genes: protein targeting to lysosome (29); endosome to lysosome transport (63); lysosome to ER cholesterol transport (7); Golgi to lysosome transport (13); mitochondrion to lysosome vesicle-mediated transport (3); zinc ion import into lysosome (4); purine nucleotide import into lysosome (1); transmembrane transport from lysosomal lumen to cytosol (2); late endosome to lysosome transport (21)
